Organism: Mus musculus
Source: Gene Ontology annotations
Aspect: biological process
Evidence codes: IBA biological aspect of ancestor; IMP mutant phenotype; ISO sequence orthology

Genes annotated directly (4):
- Npm1 (nucleophosmin 1): involved in, ISO
- Bop1 (block of proliferation 1): involved in, IMP PMID:17353269
- Rpl37 (ribosomal protein L37): involved in, IBA
- Nol9 (nucleolar protein 9): involved in, IBA

GO term: cleavage in ITS2 between 5.8S rRNA and LSU-rRNA of tricistronic rRNA transcript (SSU-rRNA, 5.8S rRNA, LSU-rRNA)
Endonucleolytic cleavage within ITS2 between the 5.8S rRNA and the LSU-rRNA of an rRNA molecule originally produced as a tricistronic rRNA transcript that contained the Small SubUnit (SSU) rRNA, the 5.8S rRNA, and the Large SubUnit (LSU) rRNA, in that order, from 5' to 3' along the primary transcript.
Identifier: GO:0000448
Synonyms: cleavage in ITS2 of tricistronic rRNA transcript to separate 5.8S and LSU rRNAs (SSU-rRNA, 5.8S rRNA, LSU-rRNA)
Parent terms: is a endonucleolytic cleavage of tricistronic rRNA transcript (SSU-rRNA, 5.8S rRNA, LSU-rRNA); part of maturation of LSU-rRNA from tricistronic rRNA transcript (SSU-rRNA, 5.8S rRNA, LSU-rRNA); part of maturation of 5.8S rRNA from tricistronic rRNA transcript (SSU-rRNA, 5.8S rRNA, LSU-rRNA)
